regulation of cell growth
Saccharomyces cerevisiae S288C, Gene Ontology annotations

Any process that modulates the frequency, rate, extent or direction of cell growth.

Identifier: GO:0001558
Parent terms: is a regulation of growth; is a regulation of cellular component organization
Regulates: regulates cell growth
Child terms with annotated genes: positive regulation of cell growth (13); negative regulation of cell growth (12); regulation of unidimensional cell growth (3); regulation of pseudohyphal growth (27)
Aspect: biological process
Evidence codes: IEA electronic annotation; IGI genetic interaction; IMP mutant phenotype; IPI physical interaction; NAS non-traceable author statement

Genes annotated directly (11):
- AVO1 (Avo1p): involved in, IPI with TOR2 PMID:12408816; NAS PMID:14736892
- AVO2 (Avo2p): involved in, IPI with TOR2 PMID:12408816; NAS PMID:14736892
- BIT61 (Bit61p): involved in, IPI with TOR2 PMID:14736892; NAS PMID:14736892
- KOG1 (ubiquitin-binding TORC1 subunit KOG1): involved in, IPI with TOR2 PMID:12408816; IPI with TOR1 PMID:12408816; NAS PMID:14736892
- LST8 (TOR complex subunit LST8): involved in, IPI with TOR2 PMID:12408816; IPI with TOR1 PMID:12408816; NAS PMID:14736892
- SLM1 (phosphatidylinositol 4,5-bisphosphate-binding protein): involved in, IGI with SLM2 PMID:15689497; IPI with BIT61 PMID:15689497; IPI with AVO2 PMID:15689497; IEA
- SLM2 (phosphatidylinositol 4,5-bisphosphate-binding protein): involved in, IGI with SLM1 PMID:15689497; IPI with BIT61 PMID:15689497; IPI with AVO2 PMID:15689497; IEA
- TCO89 (Tco89p): involved in, IPI with TOR1 PMID:14736892; NAS PMID:14736892
- TOR1 (phosphatidylinositol kinase-related protein kinase TOR1): involved in, NAS PMID:14736892
- TOR2 (phosphatidylinositol kinase-related protein kinase TOR2): involved in, NAS PMID:14736892
- TSC11 (TORC2 complex subunit TSC11): involved in, IPI with TOR2 PMID:12408816; NAS PMID:14736892

Shown not to apply (1):
- BNA3 (kynurenine--oxoglutarate transaminase): involved in, IMP PMID:18205391

Complexes and other annotated entities (3):
- TORC1 serine/threonine-protein kinase complex, TOR1 variant: involved in, NAS PMID:14736892
- TORC2 complex: involved in, NAS PMID:14736892
- TORC1 serine/threonine-protein kinase complex, TOR2 variant: involved in, NAS PMID:14736892

Further genes annotated to more specific terms (31):
ASH1, BNA7, CDC42, DIG1, DIG2, ECM25, FKH1, FKH2, FLO8, IME4, KAP123, KAR4, KSP1, MKS1, MSN1, MSS11, MUM2, NRG1, NRG2, OPT2, PHD1, RAS2, RGA1, SAK1, SFL1,
SLZ1, SNF1, TEC1, UBA4, VIP1, VIR1
